Set: PMC4439562 F4
Species: Homo sapiens
Database: Enrichr library PFOCR Pathways 2023
Study: PMC4439562
Set type: genes read from a pathway figure of a published paper
Resource: https://pfocr.wikipathways.org/

Genes (11):
- FOXA2 (forkhead box A2)
- BTC (betacellulin)
- CDK2 (cyclin dependent kinase 2)
- PDX1 (pancreatic and duodenal homeobox 1)
- GLP1R (glucagon like peptide 1 receptor)
- SIRT1 (sirtuin 1)
- TCF7L2 (transcription factor 7 like 2)
- GIP (gastric inhibitory polypeptide)
- EGFR (epidermal growth factor receptor)
- GIPR (gastric inhibitory polypeptide receptor)
- IRS2 (insulin receptor substrate 2)
